Organism: Xenopus tropicalis
Source: Alliance of Genome Resources disease annotations
Evidence codes: IEA electronic annotation

Associated genes (1):
- hsd3b7 (hydroxy-delta-5-steroid dehydrogenase, 3 beta- and steroid delta-isomerase 7): implicated via orthology, IEA based on HSD3B7 (Hsa)

Disease: congenital bile acid synthesis defect 1
A congenital bile acid synthesis defect characterized by progressive cholestatic liver disease, giant cell hepatitis, malabsorption of fat and fat-soluble vitamins, increased serum bilirubin and decreased serum cholesterol that has material basis in homozygous or compound heterozygous mutation in the HSD3B7 gene on chromosome 16p.
Identifier: DOID:0111071
Synonyms: 3-beta-hydroxy-delta-5-C27-steroid oxidoreductase deficiency; CBAS1; Congenital Bile Acid Synthesis Defect Type 1 (CBAS1); deficiency of 3-beta-hydroxy-delta-5-C27-steroid oxidoreductase; HSD3B7-RELATED CONDITION
Parent terms: is a congenital bile acid synthesis defect
